Organism: Caenorhabditis elegans
Source: Gene Ontology annotations
Aspect: biological process
Evidence codes: IMP mutant phenotype

Genes annotated directly (1):
- unc-79 (Uncoordinated protein 79): involved in, IMP PMID:21945072

GO term: response to toluene
Any process that results in a change in state or activity of a cell or an organism (in terms of movement, secretion, enzyme production, gene expression, etc.) as a result of a toluene stimulus.
Identifier: GO:1901424
Parent terms: is a response to chemical
